MSANTD4
Homo sapiens, miEAA, NPInter mature

microRNAs (14):
- hsa-miR-125b-2-3p
- hsa-miR-129-1-3p
- hsa-miR-129-2-3p
- hsa-miR-141-3p
- hsa-miR-186-3p
- hsa-miR-190a-5p
- hsa-miR-190b-5p
- hsa-miR-200a-3p
- hsa-miR-320a-3p
- hsa-miR-320b
- hsa-miR-320c
- hsa-miR-320d
- hsa-miR-4429
- hsa-miR-505-3p
